immunodeficiency 64
Mus musculus, Alliance of Genome Resources disease annotations

A T cell, B cell, and NK cell deficiency characterized by variably decreased numbers of T cells, lesser deficiencies of B and NK cells, decreased phosphorylation of the extracellular-signal-regulated serine kinase ERK in T and B cells, and onset in early childhood of recurrent bacterial, viral, and fungal infections that has material basis in homozygous or compound heterozygous mutation in the RASGRP1 gene on chromosome 15q14.

Identifier: DOID:0111980
Synonyms: IMD64; immunodeficiency-64 with lymphoproliferation; RASGRP1-RELATED CONDITION
Parent terms: is a autosomal recessive disease; is a T cell, B cell, and NK cell deficiency
Evidence codes: IEA electronic annotation

Associated genes (1):
- Rasgrp1 (RAS guanyl releasing protein 1): implicated via orthology, IEA based on RASGRP1 (Hsa)
